# negative regulation of actin filament severing (GO:1903919)

Organism: Homo sapiens
Source: miEAA, GO Annotations indirect mature

microRNAs (115):
- hsa-miR-7106-5p
- hsa-miR-331-3p
- hsa-miR-4453
- hsa-miR-4649-3p
- hsa-miR-30b-3p
- hsa-miR-6785-5p
- hsa-miR-520g-3p
- hsa-miR-4481
- hsa-miR-1305
- hsa-miR-484
- hsa-miR-373-3p
- hsa-miR-486-3p
- hsa-miR-6814-5p
- hsa-miR-3689b-3p
- hsa-miR-1294
- hsa-miR-4478
- hsa-miR-324-3p
- hsa-miR-6779-5p
- hsa-miR-6780a-5p
- hsa-miR-6808-5p
- hsa-miR-30c-2-3p
- hsa-miR-6818-5p
- hsa-miR-4722-5p
- hsa-miR-520e-3p
- hsa-miR-302d-3p
- hsa-miR-4524a-3p
- hsa-miR-20b-5p
- hsa-miR-4688
- hsa-miR-4257
- hsa-miR-302e
- hsa-miR-3136-3p
- hsa-miR-302b-3p
- hsa-let-7f-5p
- hsa-miR-150-5p
- hsa-miR-3122
- hsa-miR-6788-5p
- hsa-miR-15b-3p
- hsa-miR-20a-5p
- hsa-miR-1827
- hsa-miR-518a-5p
- hsa-miR-520a-3p
- hsa-miR-7157-5p
- hsa-miR-548aw
- hsa-miR-1273h-5p
- hsa-miR-3650
- hsa-miR-5008-5p
- hsa-miR-92a-3p
- hsa-miR-4731-5p
- hsa-miR-4747-5p
- hsa-miR-6778-5p
- hsa-miR-6799-5p
- hsa-miR-6507-5p
- hsa-miR-665
- hsa-miR-940
- hsa-miR-4745-5p
- hsa-miR-4329
- hsa-miR-93-5p
- hsa-miR-1193
- hsa-miR-6893-5p
- hsa-miR-4316
- hsa-miR-106a-5p
- hsa-miR-4267
- hsa-miR-9-5p
- hsa-miR-24-3p
- hsa-miR-5196-5p
- hsa-miR-2467-3p
- hsa-miR-6871-5p
- hsa-miR-6513-5p
- hsa-miR-520h
- hsa-miR-197-3p
- hsa-miR-877-3p
- hsa-miR-6821-5p
- hsa-miR-671-5p
- hsa-miR-149-3p
- hsa-miR-186-3p
- hsa-miR-7977
- hsa-miR-6743-5p
- hsa-miR-887-5p
- hsa-miR-490-3p
- hsa-miR-527
- hsa-miR-8070
- hsa-miR-520b-3p
- hsa-miR-3689a-3p
- hsa-miR-1296-5p
- hsa-miR-338-3p
- hsa-miR-520d-3p
- hsa-miR-4284
- hsa-miR-6883-5p
- hsa-miR-6867-5p
- hsa-miR-3913-5p
- hsa-miR-370-5p
- hsa-miR-4728-5p
- hsa-miR-193b-3p
- hsa-miR-526b-3p
- hsa-miR-3929
- hsa-miR-7155-3p
- hsa-miR-4768-3p
- hsa-miR-372-3p
- hsa-miR-1233-5p
- hsa-miR-520c-3p
- hsa-miR-4538
- hsa-miR-124-3p
- hsa-miR-512-3p
- hsa-miR-519d-3p
- hsa-miR-7160-5p
- hsa-miR-149-5p
- hsa-miR-106b-5p
- hsa-miR-302a-3p
- hsa-miR-17-5p
- hsa-miR-30c-1-3p
- hsa-miR-302c-3p
- hsa-miR-5589-5p
- hsa-miR-4310
- hsa-miR-450a-1-3p
- hsa-miR-3689c
